GO term: short-chain fatty acid transmembrane transporter activity
Species: Rattus norvegicus
Database: Gene Ontology annotations
Description: Enables the transfer of short-chain fatty acids from one side of a membrane to the other. A short-chain fatty acid has an aliphatic tail containing fewer than 6 carbons.
Identifier: GO:0015636
Parent terms: is a fatty acid transmembrane transporter activity
Child terms with annotated genes: propionate transmembrane transporter activity (1)
Aspect: molecular function
Evidence codes: IEA electronic annotation; ISO sequence orthology

Genes annotated directly (1):
- Slc5a8 (solute carrier family 5 member 8): enables, IEA; ISO

Genes annotated directly: enables, ISO (4):
Cd36 Cd36l1 LOC134486712 Slc22a30
